locomotory rhythm variant
Caenorhabditis elegans, WormBase phenotype annotations

Animals exhibit variations in locomotor activity during its light/dark cycle from that observed in control animals.

Identifier: WBPhenotype:0001713
Parent terms: is a rhythmic behavior variant

Genes whose perturbation gives this phenotype (3):
- pdfr-1 (Calcitonin receptor-like protein 1): (allele) WBPaper00047014
- pdf-2 (Pigment dispersing factor homolog pdf-2): (allele) WBPaper00047014
- pdf-1 (Pigment dispersing factor homolog pdf-1): (allele) WBPaper00047014
